# rno-miR-151-5p

Organism: Rattus norvegicus
Source: miRDB v6.0
Method: targets predicted by MirTarget, scored from 50 to 100; a score above 80 is most likely real

Predicted targets, score 80 to 90 (6):
- Ralgapa1 (Ral GTPase activating protein catalytic subunit alpha 1)
- Hmgn1 (high mobility group nucleosome binding domain 1)
- Enc1 (ectodermal-neural cortex 1)
- Mtch1 (mitochondrial carrier 1)
- Coro1b (coronin 1B)
- Mapre2 (microtubule-associated protein, RP/EB family, member 2)

Predicted targets, score 90 to 100 (1):
Fanca
